Organism: Homo sapiens
Source: Harmonizome

PMC2696130__F4: ADO, ASL, CFTR
  Liquid Movement Across the Surface Epithelium of Large Airways (Pathway Figure Optical Character Recognition, )
PMC3127162__F8: FANCD2, POLN, RAD18, RAD51C, TOP1
  E3 ubiquitin ligase-dependent and E3 ligase-independent roles of Rad18 in tolerance of bulky DNA lesions (left) and replication-associated DSB (right) (Pathway Figure Optical Character Recognition, )
PMC3147278__F3: IL1R1, IL1R2, IL6, JAK2, TLR4, TRAF6
  Cross-talk between TLR4 and IL-1 signaling pathways (Pathway Figure Optical Character Recognition, )
PMC2634914__F1: ADH6, C3, C5, C6, THRA, THRB
  Pathway design (Pathway Figure Optical Character Recognition, )
PMC137498__F6: CDC25A, CDC25C, CDK2
  Regulation of Cdc25A by Chk1 (Pathway Figure Optical Character Recognition, )
PMC2826877__F2: IRS1, IRS2, PTEN
  Insulin signaling pathway in adipose cells (Pathway Figure Optical Character Recognition, )
PMC1316260__F3: BRAF, CRK, GRB2
  Computational modelling of the receptor-tyrosine-kinase-activated MAPK pathway (Pathway Figure Optical Character Recognition, )
PMC2832309__F2: APC, ERBB4, HGF, JUN, RUNX2, WWOX
  WWOX gene and gene product: tumor suppression through specific protein interactions (Pathway Figure Optical Character Recognition, )
PMC3137149__F1: DEPTOR, MTOR, RHEB, TSC1, TSC2
  Simplified model of the tuberous sclerosis complex signaling pathway (Pathway Figure Optical Character Recognition, )
PMC3059437__F1: DHFR, SHMT1, TYMS
  Shmt1 Heterozygosity Impairs Folate-Dependent Thymidylate Synthesis Capacity and Modifies Risk of Apcmin-Mediated Intestinal Cancer Risk (Pathway Figure Optical Character Recognition, )
PMC3076058__F2: CCM2, CDC42, KRIT1, SMURF1
  Recent insights into cerebral cavernous malformations: a complex jigsaw puzzle under construction (Pathway Figure Optical Character Recognition, )
PMC2924908__F2: APC, CRP, GAN, VTN
  Complement - a key system for immune surveillance and homeostasis (Pathway Figure Optical Character Recognition, )
PMC2882741__F1: GALC, GATC, GLA, SMS
  Schematic view of the GSL metabolism pathways (Pathway Figure Optical Character Recognition, )
PMC2820251__F2: IRF9, ISG15, JAK1, STAT1, STAT2, TYK2
  Innate immune evasion strategies of influenza viruses (Pathway Figure Optical Character Recognition, )
PMC2730524__F3: BRCA1, EGFR, ERBB2, MYC, PTEN
  Translating insights from the cancer genome into clinical practice (Pathway Figure Optical Character Recognition, )
PMC2989879__F3: BNIP3, CITED2, NRF1
  The RB tumour suppressor pathway in oxidative stress responses in the haematopoietic system (Pathway Figure Optical Character Recognition, )
PMC2673236__F1: BHMT, MTHFR, MTR, MTRR
  Schematic illustration of one-carbon metabolism pathway (Pathway Figure Optical Character Recognition, )
PMC2893383__F2: IRS2, JAK2, PDE3B, POMC, STAT3
  Schematic of leptin signaling through STAT3 and PDE3B pathways in POMC and NT neurons in the hypothalamus (Pathway Figure Optical Character Recognition, )
PMC2783837__F2: BID, DIABLO, FADD, XIAP
  TRAIL-R1/-R2 apoptotic signaling pathway (Pathway Figure Optical Character Recognition, )
PMC2778660__F6: E2F1, NFKB2, RELB
  Network representation of p53, NFKB and cell cycle interactions (Pathway Figure Optical Character Recognition, )
PMC2724779__S1: CERS1, CERS2, CERS3, CERS4, CERS5, CERS6
  Complexity of sphingolipid biosynthetic pathways (Pathway Figure Optical Character Recognition, )
PMC1397816__F2: APC, LRP5, LRP6
  Activation of canonical Wnt signalling pathway in the presence of Wnt signals (Pathway Figure Optical Character Recognition, )
PMC2775236__F1: BDNF, LIMK1, PUM2
  The effect of neuronal activity on the function of the miR379-410 cluster member miR-134 (Pathway Figure Optical Character Recognition, )
PMC3227927__F1: EGF, EGFR, HBEGF, PTEN, TGFA
  Signaling pathways and effects of EGFR (Pathway Figure Optical Character Recognition, )
PMC3126020__F1: GLI1, GLI2, GLI3, PTCH1, SMO, SUFU
  Hedgehog signaling pathway in vertebrates (Pathway Figure Optical Character Recognition, )
PMC20445__F6: CFTR, LBP, PPY, SRC
  Schematic diagram showing steps in the signaling pathway by which P (Pathway Figure Optical Character Recognition, )
PMC2951628__F1: S100A8, S100A9, TLR4
  Inflammation Joins the "Niche" (Pathway Figure Optical Character Recognition, )
PMC2807212__F2: APC, HHAT, PTCH1, SMO, SUFU
  Hh and Wnt signaling pathways (Pathway Figure Optical Character Recognition, )
PMC1622889__F1: BAX, BCL2, BOK, TNF
  Anti-apoptosis of families of HSPs (Pathway Figure Optical Character Recognition, )
PMC3196026__F2: APC, CD28, CTLA4
  The outcome of transplantation is determined by cosignalling (Pathway Figure Optical Character Recognition, )

Collection: PFOCR Pathway Figure Associations 2023
